# regulation of insulin-like growth factor receptor signaling pathway (GO:0043567)

Organism: Drosophila melanogaster
Source: FlyEnrichr library GO Biological Process GeneRIF
Set type: genes linked to the term through PubMed papers that mention both

Genes (14):
bnl Cbl chic Dsor1 foxo Ilp8 ImpL2 InR Lgr3 Nos pnt ras usp wg
